Disease: subcortical band heterotopia
Species: Rattus norvegicus
Database: Alliance of Genome Resources disease annotations
Description: A congenital nervous system abnormality characterized by migration of neurons to ectopic locations in the brain where the neurons form areas that appear as band-like clusters of white tissue underneath the gray tissue of the cerebral cortex.
Identifier: DOID:0111169
Synonyms: band heterotopia; band heterotopia of brain; BH; bilateral subcortical heterotopia; DC syndrome; double cortex
Parent terms: is a congenital nervous system abnormality
Evidence codes: IAGP association of genotype and phenotype; IEA electronic annotation; IMP mutant phenotype

Associated genes (3):
- Dcx (doublecortin): implicated via orthology, IEA based on DCX (Hsa) | implicated, IMP PMID:19098909
- Eml1 (EMAP like 1): implicated via orthology, IEA based on EML1 (Hsa), Eml1 (Mmu) | implicated, IAGP PMID:9236234; IAGP PMID:32179177; IAGP (Eml1<tish>) PMID:9236234; 1 more
- Wdr75 (WD repeat domain 75): implicated via orthology, IEA based on NAN1 (Sce)
